Organism: Homo sapiens
Source: ChEA3 tissue library, fibroblast
Content: genes co-expressed with the factor in samples of this tissue

Co-expressed genes (300):
H1-7, RPIAP1, RP11-143H17.1, ZNF572, HMGB4, TOP2A, HASPIN, RPL26P31, ERCC6L, CEP192, TOPBP1, CKAP5, CSE1L, FIGNL1, NCAPH, MELK, AURKA, SACK1D, FTHL18P, NUP153, AL121578.5, KIF4A, ICE1, CDCA2, UBA2,
NUP155, POLQ, FANCI, WDR3, KIF23, RP11-290P14.2, SF3A3, KRT19P3, CCT6A, HMMR, CENPI, TTI1, CCNF, NSD2, RACGAP1, DNAJA1P6, RP13-565O16.2, NDC1, POLA1, RP11-98D18.7, CDC25C, HSPA8, XRCC5, STARD7, NUP50,
CDC25A, H2AC11, ANAPC1, MCM10, TMPO, RBL1, NCAPD3, BRIP1, RP11-548K12.9, KIF18A, PPAT, NUSAP1, DEPDC1, NCAPG, DEK, MAPK9, ANLN, DNAJC9, CENPO, BUB1B, KNTC1, PPP6R3, KNSTRN, KNL1, BNIP3P16,
TOP3A, TPX2, MTRF1LP2, HAUS6, KIF15, CENPN, RRM1, TICRR, SPAG5, SUPT16H, CENPF, ZNF638, EXO1, CKAP2L, NEMP1, MCM2, GINS1, ECT2, USP1, RAN, H2AC19, CDC20, DLGAP5, MTMR12, RFC5,
DBF4, SART3, AMY2A, CCNB2, CIP2A, ARFGEF2, RP11-681L4.1, EIF4A1, KIF11, KIF24, PRAC1, H2BC18, AGPAT5, PRKDC, FBXO45, NUP205, UBE2C, ARL6IP1, CCT5, HMGB2, CDCA5, DTL, TRIP13, SKP2, BORA,
H2AZ2, FAF1, H2BC9, H2BC11, PANK3, H3C12, CRKL, CENPL, KIF20A, RFWD3, ODC1, CCSAP, PDS5A, RBM15, XPO1, GAS2L3, MED13, TWNK, VRK1, CCNB1, ARL5AP2, BRCA2, SLC35F2, KIF20B, RPS15A,
MCM4, ZNF736, SMC2, TLK2, RTTN, PRC1, E2F1, HSPD1, HEATR1, SRSF1, YTHDF1, CNOT1, HTATSF1P2, RP11-573M3.3, NUP107, POLR1B, BRPF1, URB2, HSPE1P22, KIF2C, ORC1, CDK1, WDR76, SF3B3, SRPK1,
RFC1, RFC3, IPO5, H2AC13, DHX9, WAPL, CEP85, AHCTF1, TFAM, BUB1, PLK4, SMCHD1, H2BC10, SHCBP1, CDCA8, ETF1, RP3-426I6.2, TCF19, NCAPD2, GEMIN5, PLEKHJ1, MTND5P14, ABCE1, RNF4, SLF2,
WDHD1, AC003045.1, RLIM, RP11-257I8.1, H1-5, NPM1, G3BP1, LMNB2, CNTRL, PRIM1, WWC1, NDC80, LIN9, H2BC17, RSL1D1, STIL, AC018638.1, MYBL2, MCMBP, CEP55, H3C7, MCM7, H3C2, PPP1CC, GSTCD,
CKS1B, AP000721.4, HJURP, LRPPRC, XXBAC-B476C20.11, FEN1, RUMY2, LMNB1, DIDO1, CDC6, ARHGAP19, RP11-10L12.2, IPO7, ZNF354B, INTS2, CCP110, XPO4, RP11-548K12.4, H1-4, ARHGAP11A, CDCA7L, RUMY4, ZNF607, ESPL1, CDK12,
HNRNPU, H2AC16, XPO5, RBBP7, H4C2, H3C10, ARGFX, H3C3, RP11-73B8.2, H2BC4, WDR31, MAP3K4, FBXO39, GMPS, H2AC8, ASPM, KLF17P1, NEK4, JPT2, TASOR2, MRGBP, USP24, MGME1, MCM3, MKI67,
AURKB, KPNA2, SSRP1, MSH3, STOX1, CCNT1, BLM, H2AC4, KLHL11, FUBP1, MASTL, NRIP1, RP11-509P12.1, STK35, AC092106.1, DEPDC1B, H1-2, CDC45, ATL2, DHX15, H2BC12, SPICE1, TRAPPC10, TCF20, KIF14

Transcription factor: ZNF473 (zinc finger protein 473)
